# retinitis pigmentosa 19

Organism: Homo sapiens
Source: Alliance of Genome Resources disease annotations
Evidence codes: IAGP association of genotype and phenotype; IEA electronic annotation

A retinitis pigmentosa that has material basis in mutation in the ABCA4 gene on chromosome 1p22.

Associated genes (1):
- ABCA4 (ATP binding cassette subfamily A member 4): implicated via orthology, IEA based on Abca4 (Mmu) | implicated, IAGP

Identifier: DOID:0110354
Synonyms: RP19
Parent terms: is a autosomal recessive disease; is a retinitis pigmentosa
